Organism: Danio rerio
Source: Gene Ontology annotations
Aspect: biological process
Evidence codes: IBA biological aspect of ancestor

Genes annotated directly (1):
- rad50 (RAD50 homolog, double strand break repair protein): involved in, IBA

Further genes annotated to more specific terms (16):
- bag6l (BCL2 associated athanogene 6, like)
- gb:ex154042 (expressed sequence EX154042)
- hormad1 (HORMA domain containing 1)
- mei4 (meiosis-specific, MEI4 homolog (S. cerevisiae))
- mlh1 (mutL homolog 1, colon cancer, nonpolyposis type 2 (E. coli))
- msh5 (mutS homolog 5)
- ncapd2 (non-SMC condensin I complex, subunit D2)
- ncaph2 (non-SMC condensin II complex, subunit H2)
- prdm9 (PR domain containing 9)
- si:ch211-199g17.9 (si:ch211-199g17.9)
- smc1b (structural maintenance of chromosomes 1B)
- spata22 (spermatogenesis associated 22)
- sycp1 (synaptonemal complex protein 1)
- terb2 (telomere repeat binding bouquet formation protein 2)
- tex15 (testis expressed 15, meiosis and synapsis associated)
- trip13 (thyroid hormone receptor interactor 13)

GO term: chromosome organization involved in meiotic cell cycle
A process of chromosome organization that is involved in a meiotic cell cycle.
Identifier: GO:0070192
Synonyms: chromosome organisation involved in meiosis; meiotic chromosome organization
Parent terms: is a chromosome organization; is a meiotic cell cycle process
Child terms with annotated genes: homologous chromosome pairing at meiosis (13); synaptonemal complex assembly (6); meiotic chromosome condensation (2); meiotic telomere clustering (2)
